Trichormus variabilis ATCC 29413: curated Gene Ontology annotations
Source: UniProt-GOA
Evidence codes: EXP inferred from experiment; IDA direct assay; ISS sequence or structural similarity

aromatic amino acid metabolic process (biological process, GO:0009072)
- Ava_3988 (Phenylalanine ammonia-lyase): involved in, IDA PMID:17240984

cinnamic acid biosynthetic process (biological process, GO:0009800)
- Ava_3988: involved in, IDA PMID:17240984

glycerol metabolic process (biological process, GO:0006071)
- glpK (Glycerol kinase): involved in, ISS

lipid biosynthetic process (biological process, GO:0008610)
- Ava_2217 (Beta-monoglucosyldiacylglycerol synthase): involved in, ISS

phenylpropanoid biosynthetic process (biological process, GO:0009699)
- Ava_3988: involved in, IDA PMID:17240984

protein homotetramerization (biological process, GO:0051289)
- Ava_3988: involved in, IDA PMID:17240984

NAD binding (molecular function, GO:0051287)
- gap2 (Glyceraldehyde-3-phosphate dehydrogenase 2): enables, ISS
- gap1 (Glyceraldehyde-3-phosphate dehydrogenase 1): enables, ISS
- gap3 (Glyceraldehyde-3-phosphate dehydrogenase 3): enables, ISS

cysteine desulfurase activity (molecular function, GO:0031071)
- nifS1 (Cysteine desulfurase 1): enables, ISS
- nifS2 (Cysteine desulfurase 2): enables, ISS

glyceraldehyde-3-phosphate dehydrogenase (NAD+) (phosphorylating) activity (molecular function, GO:0004365)
- gap2: enables, ISS
- gap1: enables, ISS
- gap3: enables, ISS

glyceraldehyde-3-phosphate dehydrogenase (NADP+) (phosphorylating) activity (molecular function, GO:0047100)
- gap2: enables, ISS

glycerol kinase activity (molecular function, GO:0004370)
- glpK: enables, ISS

hexosyltransferase activity (molecular function, GO:0016758)
- Ava_2217: enables, ISS

histidine ammonia-lyase activity (molecular function, GO:0004397)
- Ava_3988: NOT enables, IDA PMID:17240984

homoserine O-acetyltransferase activity (molecular function, GO:0004414)
- metXA (Homoserine O-acetyltransferase): enables, EXP PMID:28581482

magnesium ion binding (molecular function, GO:0000287)
- Ava_2217: enables, ISS

phenylalanine ammonia-lyase activity (molecular function, GO:0045548)
- Ava_3988: enables, IDA PMID:18556022; enables, IDA PMID:17240984

transaldolase activity (molecular function, GO:0004801)
- tal (Transaldolase): enables, ISS

plasma membrane-derived thylakoid membrane (cellular component, GO:0031676)
- petE (Plastocyanin): located in, EXP PMID:812489
- ycf48 (Photosystem II assembly lipoprotein Ycf48): located in, ISS
